Organism: Homo sapiens
Source: Probes & Drugs

Targets (17):
- GABRE (gamma-aminobutyric acid type A receptor subunit epsilon): biochemical pActivity 6.02
- GABRA2 (gamma-aminobutyric acid type A receptor subunit alpha2): biochemical pActivity 6.02
- GABRA3 (gamma-aminobutyric acid type A receptor subunit alpha3): biochemical pActivity 6.02
- GABRA4 (gamma-aminobutyric acid type A receptor subunit alpha4): biochemical pActivity 6.02
- GABRB2 (gamma-aminobutyric acid type A receptor subunit beta2): biochemical pActivity 6.02
- GABRB3 (gamma-aminobutyric acid type A receptor subunit beta3): biochemical pActivity 6.02
- GABRA6 (gamma-aminobutyric acid type A receptor subunit alpha6): biochemical pActivity 6.02
- GABRP (gamma-aminobutyric acid type A receptor subunit pi): biochemical pActivity 6.02
- GABRA5 (gamma-aminobutyric acid type A receptor subunit alpha5): biochemical pActivity 6.02
- GABRG2 (gamma-aminobutyric acid type A receptor subunit gamma2): biochemical pActivity 6.02
- GABRG3 (gamma-aminobutyric acid type A receptor subunit gamma3): biochemical pActivity 6.02
- GABRD (gamma-aminobutyric acid type A receptor subunit delta): biochemical pActivity 6.02
- MIF (macrophage migration inhibitory factor): biochemical pActivity 7.08
- GABRG1 (gamma-aminobutyric acid type A receptor subunit gamma1): biochemical pActivity 6.02
- GABRA1 (gamma-aminobutyric acid type A receptor subunit alpha1): biochemical pActivity 6.02
- GABRQ (gamma-aminobutyric acid type A receptor subunit theta): biochemical pActivity 6.02
- GABRB1 (gamma-aminobutyric acid type A receptor subunit beta1): biochemical pActivity 6.02

Compound: TP-010
